taste bristle
Drosophila melanogaster, Alliance of Genome Resources curated wild-type expression

Any bristle that is innervated by a gustatory receptor neuron. It has pores to allow food stimuli to reach the neuron.

Identifier: FBbt:00005178
Parent terms: is a gustatory sensory organ; is a chaeta
Child terms with annotated genes: labellar taste bristle (66); leg taste bristle (25); wing margin taste bristle (1)

Genes expressed here (3):
- ppk13 (pickpocket 13): (adult stage, in situ reporter) PMID:12848938
- ppk19 (pickpocket 19): (adult stage, in situ reporter) PMID:12848938
- ppk11 (pickpocket 11): (adult stage, in situ reporter) PMID:12848938

Further genes annotated to more specific terms (79):
Gr28b Gr2a lncRNA:sphinx Gr98b Gr22b Gr22e Gr22c Gr36b Ir60d Obp56e Poxn Gr59c Gr58b Gr8a Gr93a trpl Gr5a Gr92a Gr39a TrpA1 Obp56d Gr64b Ir76b Obp19b Obp49a
Gr68a Gr89a ppk28 Gr57a Gr36c Ir94e Gr64e Gr59d Ir94b Gr61a Ir7a Gr39b dpr1 Ir11a Gr33a Gr22d Gr66a Obp19d Obp57c Galphas Gr32a Ir25a Gr64c dsx js
Gr98c Desi Ir56d fuss Ir56a Ir56b Gr22f Gr59b CheB38c Ir47a Mvl Gr43a Obp83cd Gr93b Ir60c Gr36a CheB93a Gr59a Gr98d Gr28a Gr64f Obp57d Obp57b CheB42a Obp57e
pros Gr47a Ir7c Obp56g
